# carbamoyl-phosphate synthase (glutamine-hydrolyzing) activity

Organism: Danio rerio
Source: Gene Ontology annotations
Aspect: molecular function
Evidence codes: IBA biological aspect of ancestor; IEA electronic annotation

Catalysis of the reaction: hydrogencarbonate + L-glutamine + 2 ATP + H2O = carbamoyl phosphate + L-glutamate + 2 ADP + phosphate + 2 H+.

Genes annotated directly (2):
- cad (carbamoyl-phosphate synthetase 2, aspartate transcarbamylase, and dihydroorotase): contributes to, IBA | enables, IEA
- cps1 (carbamoyl-phosphate synthase 1, mitochondrial): enables, IEA

Identifier: GO:0004088
Synonyms: carbamoyl phosphate synthase (glutamine-hydrolyzing) activity
Parent terms: is a carbon-nitrogen ligase activity, with glutamine as amido-N-donor
